SAS
Homo sapiens, Harmonizome dataset COSMIC Cell Line Gene CNV Profiles

A immortal human tongue-derived cell line cell that has the characteristics: Human cell line derived from tongue cancer. Squamous cell carcinoma. TKG0470(Deposited from Tohoku Univ.). (Cell Line Ontology, CLO_0051568)

Set type: cell line
Association: gene-cell line associations by copy number variation of gene across cell lines
Measurement: copy number variation by microarray

High copy number (29):
ANO2, VWF, NTF3, GPRC5D, HEBP1, LOC100506314, GRIN2B, POU1F1, CHMP2B, MIR4795, VGLL3, MIR614, ALG10, DENND5B, FLJ13224, SINHCAF, BHLHE41, INTS13, RASSF8-AS1, RASSF8, MIR4302, SSPN, ITPR2, BCAT1, LINC02909,
IRAG2, DNAI7, ETFRF1, KRAS

Low copy number (3):
- MTNR1A (melatonin receptor 1A)
- FAT1 (FAT atypical cadherin 1)
- HCG4B (HLA complex group 4B)
